Organism: Mus musculus
Source: Gene Ontology annotations
Aspect: molecular function
Evidence codes: IDA direct assay

Genes annotated directly (2):
- Rrm2 (ribonucleotide reductase M2): contributes to, IDA (has input UDP(3-); has output dUDP(3-)) PMID:19176520
- Rrm1 (ribonucleotide reductase M1): contributes to, IDA (has input UDP(3-); has output dUDP(3-)) PMID:19176520

Complexes and other annotated entities (2):
- Ribonucleoside-diphosphate reductase RR1 complex, RRM2B variant: enables, IDA PMID:19176520
- Ribonucleoside-diphosphate reductase RR1 complex, RRM2 variant: enables, IDA PMID:19176520

GO term: ribonucleoside-diphosphate reductase activity, glutaredoxin disulfide as acceptor
Catalysis of the reaction: 2'-deoxyribonucleoside diphosphate + glutaredoxin disulfide + H2O = ribonucleoside diphosphate + glutaredoxin.
Identifier: GO:0036175
Parent terms: is a ribonucleoside-diphosphate reductase activity
